# GSK269962A

Organism: Homo sapiens
Source: DSigDB
Evidence: kinase inhibitor profiling, Roche panel

Targets (2):
- PRKCD (protein kinase C delta): Ki 5.01187 nM
- RPS6KB1 (ribosomal protein S6 kinase B1): Ki 3.16228 nM
